PHF20L1 (Homo sapiens): relations recorded in MSigDB transcription factor motif sets

PHF20L1 has its expression controlled by CREB1; ELK1; FOXA1; FOXJ2; GABPA; GABPB2; HOXA9; MAX; MAZ; MEF2A; MEIS1; MYC; PAX4.